protein-disulfide reductase [NAD(P)H] activity
Danio rerio, Gene Ontology annotations

Catalysis of the reaction: protein-dithiol + NAD(P)+ = protein-disulfide + NAD(P)H + H+.

Identifier: GO:0047134
Synonyms: protein disulfide reductase (NAD(P)H) activity; protein-disulfide reductase (NAD(P)) activity
Parent terms: is a protein-disulfide reductase activity; is a oxidoreductase activity, acting on a sulfur group of donors, NAD(P) as acceptor
Child terms with annotated genes: thioredoxin-disulfide reductase (NADPH) activity (5)
Aspect: molecular function
Evidence codes: IBA biological aspect of ancestor; IDA direct assay; IEA electronic annotation

Genes annotated directly (3):
- ifi30a (IFI30 lysosomal thiol reductase a): enables, IDA PMID:22982335
- nxn (nucleoredoxin): enables, IEA
- txndc17 (thioredoxin domain containing 17): enables, IEA; IBA

Further genes annotated to more specific terms (4):
txnrd3, txnrd2.2, selenot2, selenot1a
